Congenital Foot Deformity
Homo sapiens, Enrichr library DisGeNET

Set type: genes associated with a disease
Resource: https://www.disgenet.org

Genes (14):
DLX6, UVRAG, HOXD13, RPE65, FGD1, PTHLH, DLX5, DYNC1I1, CKAP4, SEM1, LMNA, TP63, GLI2, HTC2
